# IRAK4-IN-6

Organism: Homo sapiens
Source: Probes & Drugs

Targets (7):
- CDK7 (cyclin dependent kinase 7): biochemical pActivity 4.77
- CDK9 (cyclin dependent kinase 9): biochemical pActivity 4.89
- CLK1 (CDC like kinase 1): biochemical pActivity 5.51
- CLK2 (CDC like kinase 2): biochemical pActivity 5.85
- CLK4 (CDC like kinase 4): biochemical pActivity 6.0
- IRAK1 (interleukin 1 receptor associated kinase 1): biochemical pActivity 7.57
- IRAK4 (interleukin 1 receptor associated kinase 4): biochemical pActivity 8.46; cellular pActivity 7.06
